Structure: M.vlpaaap
Species: Caenorhabditis elegans
Database: Alliance of Genome Resources curated wild-type expression
Description: post-embryonic cell of pedigree M.vlpaaap
Identifier: WBbt:0007187
Parent terms: is a post-embryonic cell

Genes expressed here (2):
- lin-12 (lin-12/Notch intracellular domain): (Nematoda Life Stage, in situ reporter) PMID:24512688
- sem-2 (Transcription factor sem-2): (Nematoda Life Stage, in situ reporter) PMID:21307099
